microRNA set: glucuronosyl-N-acetylgalactosaminyl-proteoglycan 4-beta-N-acetylgalactosaminyltransferase activity (GO:0047238)
Species: Homo sapiens
Database: miEAA, GO Annotations indirect mature

microRNAs (88):
- hsa-miR-7-2-3p
- hsa-miR-7-1-3p
- hsa-miR-3200-5p
- hsa-miR-6761-5p
- hsa-miR-193b-3p
- hsa-miR-98-5p
- hsa-miR-616-3p
- hsa-miR-10a-5p
- hsa-miR-519d-3p
- hsa-miR-548ah-5p
- hsa-miR-6075
- hsa-miR-4736
- hsa-miR-3925-3p
- hsa-miR-5582-5p
- hsa-miR-4329
- hsa-miR-570-3p
- hsa-miR-106a-5p
- hsa-miR-1-3p
- hsa-miR-6807-5p
- hsa-miR-7150
- hsa-miR-765
- hsa-miR-26b-5p
- hsa-miR-221-3p
- hsa-miR-9-5p
- hsa-miR-20b-5p
- hsa-miR-375-3p
- hsa-miR-3609
- hsa-miR-339-5p
- hsa-miR-766-3p
- hsa-miR-16-5p
- hsa-miR-15b-5p
- hsa-miR-6753-5p
- hsa-miR-671-3p
- hsa-miR-671-5p
- hsa-miR-4763-3p
- hsa-miR-7113-5p
- hsa-miR-377-3p
- hsa-miR-4786-3p
- hsa-miR-335-5p
- hsa-miR-4691-5p
- hsa-miR-4255
- hsa-miR-4251
- hsa-miR-526b-3p
- hsa-miR-93-5p
- hsa-miR-6749-3p
- hsa-miR-10b-5p
- hsa-miR-6792-3p
- hsa-miR-153-5p
- hsa-miR-670-3p
- hsa-miR-29b-3p
- hsa-miR-124-3p
- hsa-miR-197-3p
- hsa-miR-6871-3p
- hsa-miR-4796-3p
- hsa-miR-192-5p
- hsa-miR-125b-5p
- hsa-miR-106b-5p
- hsa-miR-1825
- hsa-miR-3663-3p
- hsa-miR-655-5p
- hsa-miR-20a-5p
- hsa-miR-651-3p
- hsa-miR-1250-3p
- hsa-miR-3689d
- hsa-miR-5197-5p
- hsa-miR-3620-3p
- hsa-miR-6851-5p
- hsa-miR-657
- hsa-miR-199b-5p
- hsa-let-7b-5p
- hsa-miR-124-5p
- hsa-miR-665
- hsa-miR-126-5p
- hsa-miR-4477a
- hsa-miR-1207-5p
- hsa-miR-9500
- hsa-miR-5093
- hsa-miR-3714
- hsa-miR-627-3p
- hsa-miR-506-3p
- hsa-miR-484
- hsa-miR-215-5p
- hsa-miR-199a-5p
- hsa-miR-3910
- hsa-miR-4795-5p
- hsa-miR-1238-3p
- hsa-miR-6872-3p
- hsa-miR-17-5p
